spermidine transmembrane transporter activity
Rattus norvegicus, Gene Ontology annotations

Enables the transfer of spermidine, N-(3-aminopropyl)-1,4-diaminobutane, from one side of a membrane to the other.

Identifier: GO:0015606
Parent terms: is a polyamine transmembrane transporter activity
Aspect: molecular function
Evidence codes: IDA direct assay; IEA electronic annotation; ISO sequence orthology; ISS sequence or structural similarity

Genes annotated directly (6):
- Pou2f2 (POU class 2 homeobox 2): enables, ISO
- Slc22a1 (solute carrier family 22 member 1): enables, ISS; IEA; ISO
- Slc22a16 (solute carrier family 22 member 16): enables, ISO
- Slc22a2 (solute carrier family 22 member 2): enables, ISS
- Slc22a3 (solute carrier family 22 member 3): enables, IDA PMID:23458604
- Slc45a4 (solute carrier family 45, member 4): enables, ISO
